chr10 98395218 98431360
Homo sapiens, miEAA, miRBase Cluster precursor

microRNAs (2):
hsa-mir-1287, hsa-mir-4685
